developmental and epileptic encephalopathy 73
Caenorhabditis elegans, Alliance of Genome Resources disease annotations

A developmental and epileptic encephalopathy characterized by onset in the months of life of refractory seizures, profound developmental delay, failure to thrive, hypotonia, and are unable to walk, speak, or feed properly that has material basis in heterozygous mutation in the RNF13 gene on chromosome 3q25.1.

Identifier: DOID:0112209
Synonyms: DEE73; early infantile epileptic encephalopathy 73; EIEE73; RNF13-related condition
Parent terms: is a early infantile epileptic encephalopathy; is a autosomal dominant disease; is a developmental and epileptic encephalopathy
Evidence codes: IEA electronic annotation

Associated genes (1):
- C18B12.4 (RING-type domain-containing protein): implicated via orthology, IEA based on RNF13 (Hsa)
